TG(20:0/20:4(5Z,8Z,11Z,14Z)/24:1(15Z))
Homo sapiens, Harmonizome dataset HMDB Metabolites of Enzymes

Link: http://www.hmdb.ca/metabolites/HMDB45981
Set type: metabolite
Association: protein-metabolite associations by manual literature curation
Measurement: association by literature curation

Genes (34):
- DGAT2 (diacylglycerol O-acyltransferase 2)
- PNPLA4 (patatin like domain 4, phospholipase and triacylglycerol lipase)
- CD36 (CD36 molecule (CD36 blood group))
- CPT1A (carnitine palmitoyltransferase 1A)
- MOGAT1 (monoacylglycerol O-acyltransferase 1)
- APOE (apolipoprotein E)
- APOB (apolipoprotein B)
- PNLIPRP2 (pancreatic lipase related protein 2 (gene/pseudogene))
- PNLIP (pancreatic lipase)
- CEL (carboxyl ester lipase)
- MTTP (microsomal triglyceride transfer protein)
- DGAT1 (diacylglycerol O-acyltransferase 1)
- CPT2 (carnitine palmitoyltransferase 2)
- LIPG (lipase G, endothelial type)
- LIPF (lipase F, gastric type)
- LIPE (lipase E, hormone sensitive type)
- APOC3 (apolipoprotein C3)
- LIPC (lipase C, hepatic type)
- APOA4 (apolipoprotein A4)
- LIPA (lipase A, lysosomal acid type)
- MOGAT2 (monoacylglycerol O-acyltransferase 2)
- APOA5 (apolipoprotein A5)
- MGLL (monoglyceride lipase)
- PLB1 (phospholipase B1)
- PNPLA3 (patatin like domain 3, 1-acylglycerol-3-phosphate O-acyltransferase)
- CETP (cholesteryl ester transfer protein)
- APOA1 (apolipoprotein A1)
- P4HB (prolyl 4-hydroxylase subunit beta)
- CPT1B (carnitine palmitoyltransferase 1B)
- MOGAT3 (monoacylglycerol O-acyltransferase 3)
- CES1 (carboxylesterase 1)
- SLC27A1 (solute carrier family 27 member 1)
- PNLIPRP1 (pancreatic lipase related protein 1)
- LPL (lipoprotein lipase)
